Relations of Homo sapiens ANXA5 in curated interaction databases, through Pathway Commons

ANXA5 interacts with AAR2 (BioGRID) [PMID 28515276]; ABAT (BioGRID) [PMID 31536960]; ABHD10 (BioGRID) [PMID 31536960]; ACOT7 (BioGRID) [PMID 35008187]; ACP6 (BioGRID) [PMID 31536960]; ACSF2 (BioGRID) [PMID 31536960]; ACTB (BioGRID) [PMID 31536960]; ACTG1 (HPRD) [PMID 10903505]; AGR2 (BioGRID) [PMID 30575818]; AIDA (BioGRID) [PMID 35831314]; AIMP2 (BioGRID) [PMID 35546148]; AKR7A2 (BioGRID) [PMID 35831314]; ALDH7A1 (BioGRID) [PMID 31536960]; ANP32A (BioGRID) [PMID 24981860]; ANP32B (BioGRID) [PMID 24981860]; ANXA1 (BioGRID) [PMID 12689596]; ANXA2 (BioGRID) [PMID 24981860]; APP (BioGRID) [PMID 21832049]; ARHGEF10L (BioGRID) [PMID 32203420]; ARMC8 (BioGRID) [PMID 29911972]; ARPC1B (BioGRID) [PMID 36380368]; ASB9 (BioGRID) [PMID 24337577]; ATF1 (BioGRID) [PMID 25192599]; ATF2 (IntAct/BioGRID) [PMID 22304920]; ATP5IF1 (BioGRID) [PMID 24981860].
ANXA5 interacts with BAG1 (BioGRID) [PMID 34428256]; BAG3 (BioGRID) [PMID 23824909]; BAP1 (BioGRID) [PMID 35446349]; BASP1 (BioGRID) [PMID 24981860]; BCL6 (BioGRID) [PMID 35008187]; BIRC3 (BioGRID) [PMID 30948266]; BMI1 (IntAct) [PMID 34316702]; BRCA1 (BioGRID) [PMID 26831064]; BRD4 (BioGRID) [PMID 32416067]; CALM1 (BioGRID) [PMID 24981860]; CALM2 (BioGRID) [PMID 24981860]; CALM3 (BioGRID) [PMID 24981860]; CALR (BioGRID) [PMID 24981860]; CCNF (BioGRID) [PMID 36114006]; CCS (BioGRID) [PMID 31536960]; CDK2 (BioGRID) [PMID 21319273]; CDK7 (BioGRID) [PMID 36042349]; CFTR (IntAct/BioGRID) [PMID 26618866, 36012204]; CGAS (BioGRID) [PMID 30471916]; CLEC4D (BioGRID) [PMID 34709727]; CLEC4E (BioGRID) [PMID 34709727]; COL10A1 (BioGRID/HPRD) [PMID 1397263]; COL2A1 (BioGRID/HPRD) [PMID 1397263]; CPNE3 (IntAct/BioGRID) [PMID 27173435]; CPSF6 (IntAct/BioGRID) [PMID 27173435].
ANXA5 interacts with CRNN (IntAct/BioGRID) [PMID 27173435]; CS (IntAct/BioGRID) [PMID 27173435]; CUL4A (BioGRID) [PMID 32235678]; CUL7 (BioGRID) [PMID 24711643]; DDX24 (BioGRID) [PMID 35864588]; DDX39B (BioGRID) [PMID 24981860]; DHTKD1 (BioGRID) [PMID 35831314]; DNAJC8 (IntAct/BioGRID) [PMID 27173435]; DOCK8 (IntAct/BioGRID) [PMID 32203420]; DOCK9 (BioGRID) [PMID 32203420]; ECI1 (BioGRID) [PMID 31536960]; EED (HPRD) [PMID 9584197]; EFEMP1 (BioGRID) [PMID 27777122]; EGFR (IntAct/BioGRID) [PMID 34591612]; EIF4G1 (IntAct/HPRD) [PMID 16169070]; EIF5B (IntAct/BioGRID) [PMID 27173435]; EMC1 (BioGRID) [PMID 27342126]; EMC2 (BioGRID) [PMID 27342126]; EZH2 (BioGRID) [PMID 36517590]; FAS (BioGRID) [PMID 34917906]; FBL (BioGRID) [PMID 35271311]; FBLIM1 (BioGRID) [PMID 35831314]; FDFT1 (IntAct/BioGRID/HPRD) [PMID 16169070]; FDX2 (BioGRID) [PMID 31536960]; FGR (IntAct/BioGRID) [PMID 31980649].
ANXA5 interacts with FUS (BioGRID) [PMID 25192599]; GAP43 (BioGRID) [PMID 31536960]; GCN1 (BioGRID) [PMID 26344197]; GFUS (BioGRID) [PMID 35831314]; GMPS (BioGRID) [PMID 31536960]; GPI (IntAct/BioGRID) [PMID 27173435]; GSC2 (IntAct/BioGRID) [PMID 32296183]; GSTO1 (BioGRID) [PMID 31536960]; GSTP1 (BioGRID) [PMID 31536960]; H2AX (IntAct/BioGRID) [PMID 20000738]; HARS1 (BioGRID) [PMID 22939629]; HDAC6 (BioGRID) [PMID 35676659]; HMGB2 (BioGRID) [PMID 24981860]; HMGCS1 (BioGRID) [PMID 31536960]; HMGN1 (BioGRID) [PMID 24981860]; HNF4A (BIND) [PMID 14988562]; HNRNPA1 (BioGRID) [PMID 26344197]; HPRT1 (IntAct/BioGRID) [PMID 27173435]; HSP90B1 (BioGRID) [PMID 24981860]; HSPB1 (IntAct) [PMID 32814053]; HSPE1 (BioGRID) [PMID 24981860]; HUWE1 (BioGRID) [PMID 25147182]; IDH2 (IntAct/BioGRID) [PMID 27173435]; IFNGR2 (HPRD) [PMID 16670301]; INSR (BioGRID) [PMID 35384245].
ANXA5 interacts with IQGAP1 (BioGRID) [PMID 26344197]; IRF2 (IntAct/BioGRID) [PMID 30833792]; ISG15 (BioGRID) [PMID 16009940]; ITGB5 (BioGRID/HPRD) [PMID 12769841]; KDR (BioGRID/HPRD) [PMID 10329451]; LAMC3 (BioGRID) [PMID 21988832]; LGALS8 (BioGRID) [PMID 34225486]; LINC01554 (BioGRID) [PMID 30809309]; LMTK3 (IntAct/BioGRID) [PMID 35384245]; LRRC15 (IntAct/BioGRID) [PMID 26186194, 28514442, 33961781]; MAP2K7 (IntAct/BioGRID) [PMID 32707033]; MAP3K7 (IntAct/BioGRID) [PMID 32707033]; MAPT (IntAct/BioGRID) [PMID 29382714, 35063084]; MARCKS (BioGRID) [PMID 24981860]; MDH2 (BioGRID) [PMID 24981860]; METTL14 (IntAct/BioGRID) [PMID 29507755]; MIF (BioGRID) [PMID 24981860]; MMGT1 (BioGRID) [PMID 27342126]; MRPL12 (IntAct/BioGRID) [PMID 27173435]; MYC (BioGRID) [PMID 29467282]; MYLK (IntAct/BioGRID) [PMID 32707033]; NANS (IntAct/BioGRID) [PMID 27173435]; NARS1 (BioGRID) [PMID 35831314]; NAXE (BioGRID) [PMID 31536960]; NDRG1 (BioGRID) [PMID 22939629].
ANXA5 interacts with NEDD4 (IntAct/BioGRID) [PMID 24981860]; NEK7 (IntAct/BioGRID) [PMID 32707033]; NFX1 (BioGRID) [PMID 31059266]; NIT2 (BioGRID) [PMID 31536960]; NMRAL1 (BioGRID) [PMID 31796584]; NTRK1 (BioGRID) [PMID 25921289]; OPTN (IntAct) [PMID 32814053]; OR1M1 (BioGRID) [PMID 33961781]; PA2G4 (IntAct/BioGRID) [PMID 27173435]; PARK7 (BioGRID) [PMID 24981860]; PCDH7 (BioGRID) [PMID 36762613]; PCK2 (BioGRID) [PMID 31536960]; PDCD6 (BioGRID) [PMID 26344197]; PDIA3 (IntAct/BioGRID) [PMID 24981860, 26344197, 27173435]; PDIA4 (BioGRID) [PMID 24981860]; PEBP1 (BioGRID) [PMID 24981860]; PFN1 (BioGRID) [PMID 24981860]; PGAM1 (BioGRID) [PMID 24981860]; PGK1 (BioGRID) [PMID 24981860]; PIK3CA (IntAct/BioGRID) [PMID 34591612]; PLS3 (IntAct/BioGRID) [PMID 27173435]; PMPCA (BioGRID) [PMID 31536960]; PMPCB (BioGRID) [PMID 31536960]; POC5 (IntAct) [PMID 30845169]; POGLUT3 (BioGRID) [PMID 31536960].
ANXA5 interacts with PPA1 (IntAct/BioGRID) [PMID 27173435, 31536960]; PPIB (BioGRID) [PMID 24981860]; PPP2R1B (IntAct/BioGRID/HPRD) [PMID 17540176]; PPP6C (BioGRID) [PMID 27684187]; PPT2 (BioGRID) [PMID 22939629]; PRKD1 (IntAct/BioGRID) [PMID 31980649]; PRKD2 (IntAct/BioGRID) [PMID 32707033]; PRKD3 (IntAct/BioGRID) [PMID 32707033]; PTMS (BioGRID) [PMID 24981860]; PUM1 (BioGRID) [PMID 22939629]; PYGL (IntAct/BioGRID) [PMID 27173435]; RABEPK (BioGRID) [PMID 35831314]; RAC1 (IntAct/BioGRID) [PMID 31980649]; RAF1 (BioGRID) [PMID 36244648]; RICTOR (BioGRID) [PMID 35973513]; RIPK4 (IntAct/BioGRID) [PMID 32707033]; RNF8 (BioGRID) [PMID 35831895]; RPRD1B (IntAct/BioGRID) [PMID 24981860]; RPTOR (BioGRID) [PMID 25940091]; SDHA (IntAct/BioGRID) [PMID 29128334]; SF3A1 (IntAct/BioGRID) [PMID 27173435]; SF3A3 (IntAct/BioGRID) [PMID 27173435]; SGK3 (IntAct/BioGRID) [PMID 32707033]; SH3GL3 (IntAct/BioGRID) [PMID 31980649]; SND1 (IntAct/BioGRID) [PMID 27173435].
ANXA5 interacts with SNRPB2 (IntAct/BioGRID) [PMID 27173435]; SOD1 (BioGRID) [PMID 24981860]; SOX2 (BioGRID) [PMID 34732716]; STMN1 (BioGRID) [PMID 24981860]; SUCLA2 (BioGRID) [PMID 31536960]; SUCLG1 (BioGRID) [PMID 31536960]; SUCLG2 (BioGRID) [PMID 31536960]; SUMO2 (BioGRID) [PMID 24981860]; SUPT4H1 (IntAct/HPRD) [PMID 16169070]; TBX3 (IntAct/BioGRID) [PMID 34591612]; TENT5C (BioGRID) [PMID 32963011]; TERF1 (IntAct/BioGRID) [PMID 21044950]; TERF2 (IntAct/BioGRID) [PMID 21044950]; TERF2IP (IntAct/BioGRID) [PMID 21044950]; TFCP2 (BioGRID) [PMID 31501420]; TINF2 (IntAct/BioGRID) [PMID 21044950]; TIPARP (BioGRID) [PMID 35439318]; TKT (BioGRID) [PMID 24981860]; TPI1 (BioGRID) [PMID 24981860, 31536960]; TRAP1 (IntAct/BioGRID) [PMID 27173435]; TRIM24 (IntAct/BioGRID) [PMID 24981860]; TRIM25 (BioGRID) [PMID 29117863]; TRIM26 (BioGRID) [PMID 33869196]; TRIM37 (BioGRID) [PMID 33194618]; TRIM59 (BioGRID) [PMID 30585270].
ANXA5 interacts with TRIM67 (BioGRID) [PMID 36215168]; TUBB (BioGRID) [PMID 26344197]; TUBGCP3 (BioGRID) [PMID 23443559]; TXNL1 (BioGRID) [PMID 31536960]; U2AF2 (BioGRID) [PMID 26641092]; UBE2N (IntAct/BioGRID) [PMID 27173435]; UNC13D (BioGRID) [PMID 26344197]; VCP (BioGRID) [PMID 23383273, 35562734]; WFS1 (IntAct) [PMID 32814053]; XPO1 (BioGRID) [PMID 26344197]; YAP1 (BioGRID) [PMID 25796446, 31501420]; ZNF207 (IntAct/BioGRID) [PMID 27173435].